Organism: Xenopus laevis
Source: Gene Ontology annotations
Aspect: biological process
Evidence codes: IEA electronic annotation; ISS sequence or structural similarity

Genes annotated directly (1):
- scg5.L (secretogranin V L homeolog): acts upstream of or within, ISS

Genes annotated directly: acts upstream of or within, IEA (4):
corin.L corin.S pcsk2.L pcsk2.S

GO term: peptide hormone processing
The generation of a mature peptide hormone by posttranslational processing of a prohormone.
Identifier: GO:0016486
Parent terms: is a hormone metabolic process; is a signaling receptor ligand precursor processing
